Disease: branchiooculofacial syndrome
Species: Mus musculus
Database: Alliance of Genome Resources disease annotations
Description: A syndrome that is characterized by low birth weight and growth retardation, bilateral branchial clefts.
Identifier: DOID:0050691
Synonyms: BOFS; BOF syndrome; branchial clefts with characteristic facies, growth retardation, imperforate nasolacrimal duct, and premature aging; branchio oculo facial syndrome; hemangiomatous branchial clefts lip pseudocleft syndrome; lip pseudocleft hemangiomatous branchial cyst syndrome
Parent terms: is a autosomal dominant disease; is a syndrome; is a Multiple Abnormalities
Evidence codes: IEA electronic annotation

Associated genes (1):
- Tfap2a (transcription factor AP-2, alpha): implicated via orthology, IEA based on TFAP2A (Hsa)
